GTF2IRD2 (Homo sapiens): relations recorded in curated interaction databases

GTF2IRD2 interacts with AARSD1 (IntAct) [PMID 25036637]; CDC37 (IntAct) [PMID 25036637]; CDK20 (BioGRID) [PMID 18508765]; FBXO25 (BioGRID) [PMID 20473970]; GTF2I (BioGRID) [PMID 33961781]; GTF2IRD1 (BioGRID) [PMID 33961781]; GTF2IRD2B (IntAct/BioGRID) [PMID 26186194, 28514442, 33961781]; HEXIM1 (BioGRID) [PMID 29845934]; HSP90AA1 (BioGRID) [PMID 22939624]; HSP90AB1 (IntAct) [PMID 22939624]; MEPCE (BioGRID) [PMID 29845934]; MLF1 (IntAct) [PMID 25036637]; PSMD2 (IntAct) [PMID 25036637]; PTGES3L-AARSD1 (IntAct) [PMID 25036637]; TRIM54 (IntAct/BioGRID) [PMID 25416956]; UBE2Z (BioGRID) [PMID 33961781].